# Signaling by EGFR

Organism: Homo sapiens
Source: Harmonizome dataset Reactome Pathways 2024
Set type: pathway
Association: protein-pathway associations from curated pathways
Measurement: association by literature curation

Genes (53):
- AAMP (angio associated migratory cell protein)
- ADAM10 (ADAM metallopeptidase domain 10)
- ADAM12 (ADAM metallopeptidase domain 12)
- ADAM17 (ADAM metallopeptidase domain 17)
- AREG (amphiregulin)
- ARHGEF7 (Rho guanine nucleotide exchange factor 7)
- BTC (betacellulin)
- CBL (Cbl proto-oncogene)
- CDC42 (cell division cycle 42)
- CSK (C-terminal Src kinase)
- EGF (epidermal growth factor)
- EGFR (epidermal growth factor receptor)
- EPGN (epithelial mitogen)
- EPN1 (epsin 1)
- EPS15 (epidermal growth factor receptor pathway substrate 15)
- EPS15L1 (epidermal growth factor receptor pathway substrate 15 like 1)
- EREG (epiregulin)
- GAB1 (GRB2 associated binding protein 1)
- GRB2 (growth factor receptor bound protein 2)
- HBEGF (heparin binding EGF like growth factor)
- HGS (hepatocyte growth factor-regulated tyrosine kinase substrate)
- HRAS (HRas proto-oncogene, GTPase)
- KRAS (KRas proto-oncogene, GTPase)
- LRIG1 (leucine rich repeats and immunoglobulin like domains 1)
- NRAS (NRAS proto-oncogene, GTPase)
- PAG1 (phosphoprotein membrane anchor with glycosphingolipid microdomains 1)
- PIK3CA (phosphatidylinositol-4,5-bisphosphate 3-kinase catalytic subunit alpha)
- PIK3R1 (phosphoinositide-3-kinase regulatory subunit 1)
- PLCG1 (phospholipase C gamma 1)
- PTPN11 (protein tyrosine phosphatase non-receptor type 11)
- PTPN12 (protein tyrosine phosphatase non-receptor type 12)
- PTPN3 (protein tyrosine phosphatase non-receptor type 3)
- PTPRK (protein tyrosine phosphatase receptor type K)
- PXN (paxillin)
- RPS27A (ribosomal protein S27a)
- SACK1A (scaffolding CK1 anchoring protein A)
- SACK1B (scaffolding CK1 anchoring protein B)
- SACK1D (scaffolding CK1 anchoring protein D)
- SH3GL1 (SH3 domain containing GRB2 like 1, endophilin A2)
- SH3GL2 (SH3 domain containing GRB2 like 2, endophilin A1)
- SH3GL3 (SH3 domain containing GRB2 like 3, endophilin A3)
- SH3KBP1 (SH3 domain containing kinase binding protein 1)
- SHC1 (SHC adaptor protein 1)
- SOS1 (SOS Ras/Rac guanine nucleotide exchange factor 1)
- SPRY1 (sprouty RTK signaling antagonist 1)
- SPRY2 (sprouty RTK signaling antagonist 2)
- SRC (SRC proto-oncogene, non-receptor tyrosine kinase)
- STAM (signal transducing adaptor molecule)
- STAM2 (signal transducing adaptor molecule 2)
- TGFA (transforming growth factor alpha)
- UBA52 (ubiquitin A-52 residue ribosomal protein fusion product 1)
- UBB (ubiquitin B)
- UBC (ubiquitin C)

Link: https://reactome.org/PathwayBrowser/#/R-HSA-177929
